# Carpenter syndrome 1

Organism: Homo sapiens
Source: Alliance of Genome Resources disease annotations
Evidence codes: IAGP association of genotype and phenotype; IEA electronic annotation

A Carpenter syndrome that has material basis in homozygous mutation in the RAB23 gene on chromosome 6p11.

Associated genes (1):
- RAB23 (RAB23, member RAS oncogene family): implicated, IAGP | implicated via orthology, IEA based on Rab23 (Mmu), rab23 (Dre)

Identifier: DOID:0061098
Synonyms: CRPT1; RAB23-RELATED CARPENTER SYNDROME
Parent terms: is a autosomal recessive disease; is a Carpenter syndrome
